Organism: Gallus gallus
Source: Gene Ontology annotations
Aspect: biological process
Evidence codes: IBA biological aspect of ancestor; IEA electronic annotation

Genes annotated directly (6):
- ASIP (agouti signaling protein): involved in, IEA
- TYRP1 (tyrosinase related protein 1): involved in, IEA
- OCA2 (OCA2 melanosomal transmembrane protein): involved in, IBA
- DCT (dopachrome tautomerase): involved in, IEA
- TYR (tyrosinase): involved in, IBA; IEA
- MC1R (melanocortin 1 receptor): involved in, IBA

Further genes annotated to more specific terms (1):
SLC45A2

GO term: melanin biosynthetic process
The chemical reactions and pathways resulting in the formation of melanins, pigments largely of animal origin. High molecular weight polymers of indole quinone, they are irregular polymeric structures and are divided into three groups: allomelanins in the plant kingdom and eumelanins and phaeomelanins in the animal kingdom.
Identifier: GO:0042438
Synonyms: melanin anabolism; melanin biosynthesis; melanin formation; melanin synthesis
Parent terms: is a melanin metabolic process; is a secondary metabolite biosynthetic process; is a pigment biosynthetic process; is a phenol-containing compound biosynthetic process
Child terms with annotated genes: melanin biosynthetic process from tyrosine (3)
